MPST
Homo sapiens, Harmonizome dataset Pathway Commons Protein-Protein Interactions

mercaptopyruvate sulfurtransferase. This protein encoded by this gene catalyzes the transfer of a sulfur ion from 3-mercaptopyruvate to cyanide or other thiol compounds. It may be involved in cysteine degradation and cyanide detoxification. There is confusion in literature between this protein (mercaptopyruvate sulfurtransferase, MPST), which appears to be cytoplasmic, and thiosulfate sulfurtransferase (rhodanese, TST, GeneID:7263), which is a mitochondrial protein. Deficiency in MPST activity has been implicated in a rare inheritable disorder known as mercaptolactate-cysteine disulfiduria (MCDU). Alternatively spliced transcript variants encoding same or different isoforms have been identified for this gene. [provided by RefSeq, Jul 2008] (NCBI Entrez Gene Database, 4357)

Link: http://www.ncbi.nlm.nih.gov/gene/4357
Set type: interacting protein
Association: protein-protein associations from low-throughput or high-throughput protein-protein interaction data
Measurement: association by data aggregation

Genes (61):
- FAF1 (Fas associated factor 1)
- POLR3H (RNA polymerase III subunit H)
- SEH1L (SEH1 like nucleoporin)
- SF3A3 (splicing factor 3a subunit 3)
- ANXA4 (annexin A4)
- PABIR2 (PABIR family member 2)
- UQCRFS1 (ubiquinol-cytochrome c reductase, Rieske iron-sulfur polypeptide 1)
- NUP88 (nucleoporin 88)
- WDR75 (WD repeat domain 75)
- NADK2 (NAD kinase 2, mitochondrial)
- S100A16 (S100 calcium binding protein A16)
- SF3A2 (splicing factor 3a subunit 2)
- POLR3E (RNA polymerase III subunit E)
- YKT6 (YKT6 vesicular SNARE protein)
- VAPB (VAMP associated protein B and C)
- WDR24 (WD repeat domain 24)
- RAE1 (ribonucleic acid export 1)
- POLA1 (DNA polymerase alpha 1, catalytic subunit)
- COPS8 (COP9 signalosome subunit 8)
- DDX19B (DEAD-box helicase 19B)
- NUP214 (nucleoporin 214)
- NUP98 (nucleoporin 98 and 96 precursor)
- TIMM9 (translocase of inner mitochondrial membrane 9)
- PRKD3 (protein kinase D3)
- MYCBP2 (MYC binding protein 2)
- TPI1 (triosephosphate isomerase 1)
- WDR26 (WD repeat domain 26)
- POLR3B (RNA polymerase III subunit B)
- PRKD2 (protein kinase D2)
- PRIM2 (DNA primase subunit 2)
- POLA2 (DNA polymerase alpha 2, accessory subunit)
- NUP62 (nucleoporin 62)
- NEDD8 (NEDD8 ubiquitin like modifier)
- UFD1 (ubiquitin recognition factor in ER associated degradation 1)
- CHM (CHM Rab escort protein)
- POLR3A (RNA polymerase III subunit A)
- UPP1 (uridine phosphorylase 1)
- UBC (ubiquitin C)
- NUP93 (nucleoporin 93)
- MAP1B (microtubule associated protein 1B)
- TJP1 (tight junction protein 1)
- RBM8A (RNA binding motif protein 8A)
- COPS6 (COP9 signalosome subunit 6)
- TJP2 (tight junction protein 2)
- NDUFV1 (NADH:ubiquinone oxidoreductase core subunit V1)
- NUP42 (nucleoporin 42)
- MIOS (meiosis regulator for oocyte development)
- SEC22B (SEC22 homolog B, vesicle trafficking protein)
- HSP90B1 (heat shock protein 90 beta family member 1)
- PRIM1 (DNA primase subunit 1)
- ATE1 (arginyltransferase 1)
- SART1 (spliceosome associated factor 1, recruiter of U4/U6.U5 tri-snRNP)
- ARMC8 (armadillo repeat containing 8)
- NUP188 (nucleoporin 188)
- SF3A1 (splicing factor 3a subunit 1)
- SMU1 (SMU1 DNA replication regulator and spliceosomal factor)
- SEPTIN11 (septin 11)
- WDR59 (WD repeat domain 59)
- MAGED4 (MAGE family member D4)
- AGGF1 (angiogenic factor with G-patch and FHA domains 1)
- CS (citrate synthase)
